Transcription factor: SNAPC4 (small nuclear RNA activating complex polypeptide 4)
Species: Homo sapiens
Database: ChEA3 tissue library, breast
Content: genes co-expressed with the factor in samples of this tissue

Co-expressed genes (300):
SPPL2B, RHOT2, FAAP100, CAPN15, ANAPC2, ATP13A1, NEURL4, MIB2, INTS1, ZNF205, INPP5E, HGS, TAF1C, POLRMT, FASTK, ACAP3, SIX5, RTEL1-TNFRSF6B, SYMPK, DMPK, TMEM259, ZNF865, ZC3H3, UBALD1, DHX34,
HDAC10, C1orf159, PPP1R16A, CAPN10, KMT2B, PNKP, TNK2, CEP170B, PPP1R12C, MAPK8IP3, ZNF316, GPSM1, PKD1P6, CLCN7, IDUA, ARFGAP1, TNRC18, TUBGCP6, TSC2, CLASRP, FZR1, RABL6, NOXA1, WDR24, DGKQ,
PTOV1, PIGQ, CTBP1, TELO2, SF3A2, GRAMD1A, TRMT2A, SCAF1, FBRSL1, PHRF1, FBXW5, LZTS2, LRCH4, RP11-514P8.6, NCKAP5L, TYK2, SCRIB, ZBTB48, LIME1, LMF2, PTPN23, HSF1, RNF31, SGSM2, NPDC1,
CHTF18, PKD1, INPPL1, MED25, KRABD3, GLI4, DCAF15, MROH1, RFNG, VPS9D1, FBXL19, STK25, MAU2, CNKSR1, AGAP3, PIDD1, RP11-1212A22.1, MAN2C1, OGFR, TRABD, RP11-274B21.3, ADAMTS13, B4GALNT4, CEP131, LZTR1,
PIP5K1C, NCOR2, ATG4B, SLC38A10, ANKRD11, BRF1, RHBDF1, RHPN1, WDR6, MYL5, MGRN1, AMDHD2, DUS1L, CPSF1, ATN1, CABIN1, TEPSIN, RABEP2, APBB3, FHIP2B, CIC, ADCK5, TRAPPC14, SUPT5H, ZNF213,
MIIP, MAP3K11, GAA, ABHD17A, LAMA5, PLXNB1, ZFTRAF1, PICK1, D2HGDH, FKBP8, TECPR1, BICRA, AGRN, E4F1, DGKZ, EML3, PLEKHH3, MZF1, SBNO2, PRR12, CHKB-CPT1B, PPAN-P2RY11, WASH2P, AP1G2, DPP7,
SLC75A1, HIP1R, CAMTA2, PAK4, TMEM175, TP53I13, RING1, MTA1, ARHGAP33, SLC2A4RG, BTBD2, PKD1P1, CC2D1A, CICP14, AC138969.4, TMEM86B, WDR90, USP20, TCIRG1, ATAD3B, AKAP8L, CFAP410, ZMIZ2, SHARPIN, PELP1,
LTBP3, MAP2K7, KIFC2, NISCH, TOP3B, TBKBP1, CAMSAP3, ATP13A2, PFKL, SMARCA4, RAB40C, EHMT2, TEKTIP1, NDOR1, PACS2, ZNF598, RAB11FIP3, TBC1D10B, INTS11, ANO8, ZNF653, MAP3K6, WASH7P, LMF1, MIER2,
KCTD13, PNPLA7, ARVCF, GGA1, SH3GLB2, SSBP4, DVL1, XRCC3, PPP1R37, FBXO46, ARMC5, PRR22, MIGA2, ABHD16B, HEXD, OBSL1, TRMT1, WDR81, SCAP, GAK, MAP1S, MMP25, PLEKHN1, CSNK1G2, ABCA2,
MYO15B, RPUSD1, GPAA1, SLC26A1, TEAD3, XAB2, STRN4, PLXNB2, ZNF692, TUT1, NOC4L, HOOK2, SGSM3, TBC1D17, CPT1B, ZNF282, NSMF, GPS1, MEGF6, SNRNP70, FIZ1, MAMDC4, ASB16, TAF6L, SLC4A2,
SAMD10, PRR36, ARHGAP39, PLEKHM2, FAM193B, HDAC7, PILRB, SHC2, SH3GL1P3, PPP6R2, MAFK, ZBTB17, SGSH, ZNF784, PARP10, WASH3P, IRF3, SLC25A29, RNPEPL1, AKAP17A, AGAP6, TRAF2, CPTP, HSF4, PLXNA3,
RUSF1, CROCC, LRP3, DIPK1B, FAAH, LRRC45, ABCA7, ARHGEF10L, RAI1, MICAL1, CRIPAK, ADAMTS10, RTEL1, SCNN1D, TLE2, KAT2A, LCAT, TAFAZZIN, EDC4, DENND4B, DMWD, ZNF444, NUMA1, EPS8L2, RP11-958N24.1
